# RP11-529K1.2

Organism: Homo sapiens
Source: miEAA, NPInter mature

microRNAs (2):
hsa-miR-106a-3p, hsa-miR-486-3p
